malignant peripheral nerve sheath tumor
Danio rerio, Alliance of Genome Resources disease annotations

Identifier: DOID:5940
Synonyms: malignant neoplasm of the peripheral nerve sheath; malignant peripheral nerve sheath tumors
Parent terms: is a peripheral nerve sheath neoplasm; is a peripheral nerve schwannoma
Evidence codes: IC inferred by curator; IEA electronic annotation

Associated genes (2):
- kdm4b (lysine demethylase 4B): implicated via orthology, IEA based on KDM4B (Hsa)
- tp53 (tumor protein p53): implicated, IC (zdf1) PMID:31406347
